miR-targeted genes in lymphocytes - TarBase(Homo sapiens)
Homo sapiens, Harmonizome dataset WikiPathways Pathways 2014

Set type: pathway

Genes (512):
ACAA2, CDKN2A, MIR138-1, NPR3, ANKFY1, DHX40, MIR127, EIF4E, STRN, CAND1, MIR23B, GFM1, NCOA3, RAD23B, VEZT, MIR29B1, LAMTOR5, MAGT1, PPP2R5C, HOXA10-AS, LOC728026, WDR82, PGRMC1, AP2A1, MAPK7,
MIR143, KIT, MIR4680, GOLGA7, FNDC3B, MIR29B2, CCN1, MIR24-1, TDG, SLC4A10, SRSF9, MIR199A2, ELOVL5, SNX15, MIR92A2, MBNL1, MYCN, SLC25A32, MIR101-2, FRG1, MIR200C, PNP, CLDN1, ADPGK, CAP1,
MYO1E, MIR26B, IGF2BP1, WDFY1, ARID4B, USP1, CDKAL1, MSI2, MCL1, RDH10, MIRLET7B, THEM4, TMEM109, MIR34A, BCL6, TMT1A, PPP3CA, SH3BP4, TUBA1A, TMED3, SPRYD4, HOXD8, PURA, SEC24A, GTPBP3,
RAB6A, CDIPT, KCNQ1, GFPT1, IQGAP3, GSTM4, TMED7, MIR370, UBE2V1, RHOG, MIR122, CBFB, TAF9B, GRIK1-AS2, MIR133B, MIR145, MPZL1, CHORDC1, MIR4745, TPM3, ABHD10, NELFCD, MYO10, ACP2, MIR181B2,
FADS1, G6PD, TRAM1, SLC38A1, CDK6, HOXA9, MIR26A1, ELMOD2, MIR140, GPD2, BCL2, PDE3A, TMED2, MIR3064, NFIA, MIR126, RAVER2, TTC9C, STX7, PPIB, MIR1-1, CYP51A1, CEBPB, MIR130A, MPDU1,
RARS1, ATP6V0E1, RAB27B, MIR181C, HACD3, TMED7-TICAM2, OTULINL, RHOB, MYB, MIRLET7A2, MIR3074, PLXND1, LOC100289097, RAB30, DOCK7, FERMT2, FBXW11, SLC25A24, LTN1, RAB5C, MIR5047, TMEM43, NOTCH2, CLOCK, KPNA3,
ARFIP1, MAP3K8, CNOT9, UAP1, MIR17, RCOR1, DOCK5, TMEM41B, MIR199B, HARS1, CALCOCO2, GEMIN7, PLK1, MATR3, TXNRD1, MIR9-3, KCNN4, NOTCH1, LAMC2, AMIGO2, NRP1, DNAJB1, NXN, CHAF1A, MIR138-2,
RAB23, MIR103B1, GPAM, SMC1A, PGM1, ZNF622, LOC730268, MIR20A, CCND1, POLR2C, CIAO2A, COIL, UBE2S, RCN2, MIR378A, SNAP29, C1orf56, MIR21, HMOX1, PPP5C, POGLUT3, VPS39, CPOX, MTHFD2, PRKCI,
VCAM1, MIR30A, NUCLEOLIN, AP3B1, CDKN1B, NEDD4, SLC25A22, MIR181D, MRM1, SNHG4, MIR1908, VTI1B, ATP6V0A1, HNRNPM, E2F3, ATG3, MIR129-2, TMEM59, WNT5A, SLC38A2, GEMIN2, EGFR, MIR124-3, MIR150, CPNE8,
NARS1, TMED10, MOV10, DHX15, ARHGDIA, PEDS1-UBE2V1, TGFBR2, NT5C3A, PWP1, DNMT3B, MIR155, ABHD11, PTPRF, YIF1B, ARL10, GNAI2, NF2, PPIF, MIR129-1, NT5E, LAMTOR3, ITGA2, PDLIM7, C1QBP, CEP72,
GNPNAT1, PICALM, ANPEP, CDK5RAP3, BCKDHB, LUZP1, CDCP1, NHERF2, TRIP13, MIR107, MIR181B1, TUSC2, CACNA2D1, ANXA2, RHEB, WDR11, NUCB1, MIR222, ATG9A, CDKN1C, SERP1, AP3D1, SH3BGRL3, CDKN1A, TNFAIP2,
CDK5RAP1, RFT1, GATC, SDCBP, HOXA5, ANAPC1, IGF2R, BRPF3, MIR29C, FGF2, TYMS, TM6SF1, CARHSP1, PXDN, MIR124-2, AURKB, MIR133A1, LPL, FAR1, MAT2A, SYNE2, MIR196B, CORO1C, POLA2, MIR9-1,
GRPEL2, ARID1A, SYPL1, SSNA1, SRSF10, FADS2, HIPK3, RBM19, POM121C, MIR20B, PTPRJ, MIR106B, NAA15, SHOC2, UBE2J1, ABCG2, E2F1, COL4A2, SLC4A7, CSRP1, PTPA, BDNF, SNAP23, MIR520H, MIR101-1,
SAC3D1, P4HA2, SYNE1, CYP1B1, PAFAH1B2, SERPINE2, MIR200A, DNMT3A, TPM2, SLC7A6, LAMC1, MIR124-1, GAS2L1, TCL1A, SUCLG2, MYLIP, UTP15, SLC12A2, ARFIP2, SIGMAR1, GALNT7, ATP6V1C1, TNFRSF10A, MIRLET7A1, GAK,
GNA13, DHX57, KRAS, TRPV6, ATP6V1F, PTGES3L, SLC25A1, MET, TRMT1, MIR196A1, MIR1244-3, LOC100506248, SLC12A4, GYS1, RAI14, FNDC3A, TPPP3, MIR19B2, MIRLET7G, PHC2, MIR181A1, MAPK12, FMNL2, TP53INP1, CHD1,
MIR196A2, LRRC8A, ABCF2, LOC100996668, ARL2-SNX15, PANX1, BACH1, ASH2L, NAPG, ADIPOR2, ARF4, ARCN1, AGO3, MRPS24, TNFSF9, IDH1, PLAG1, MIR199A1, PTBP1, MIR16-1, CD164, ATAT1, PDCD4, CAPG, DDX5,
MTRR, SLC1A4, PRPF40A, PKM, MIR141, ADAR, MIR1244-2, MIR148B, UBE4A, IFRD1, SPCS3, UNC93B1, MIR375, MIR103A1, BRI3BP, SLC25A13, CTNNB1, FXR2, CXCL12, MIR3591, LMNB2, MIR148A, HSDL1, AKAP8, CSNK1D,
ATAD3B, SNX6, PTMA, RB1, CTSC, EZH2, NCEH1, AXL, LY6K, RTN4, TXN2, YWHAQ, HSD17B12, MIR9-2, MIR29A, ANP32B, VAMP3, MIR133A2, PDLIM5, MIR181A2, MRC2, DMTF1, SCYL1, SMAD1, SRPRB,
MTPN, CSDE1, COMMD9, ATP2A2, IPO4, HDAC4, MIR24-2, MAPK14, PKN2, SFXN1, MIR23A, MIRLET7E, PSAT1, SEC23A, DCAF7, RAB34, PRIM1, EHMT1, ZEB1, SEC62, NUFIP2, IRS1, LCLAT1, MIRLET7A3, MIR15B,
TPM4, TNFRSF10B, TERT, POLE4, MIR1244-1, MEOX2, CHMP2A, TPM1, MIR221, PTRH1, RRP8, MRPS33, PTGES3L-AARSD1, PPP1R7, ATRX, TBCA, MIR1-2, HMGA1, PTBP2, MIR200B, MIR26A2, MIR16-2, LUZP6, GNL3L, CUL4B,
SPTLC1, MIR192, ARID2, RBMS1, MIR223, GALNT1, MTX1, BACE1, MIR106A, POLD2, BET1, MIR372
